GO term: cytochrome-b5 reductase activity, acting on NADH
Species: Saccharomyces cerevisiae S288C
Database: Gene Ontology annotations
Description: Catalysis of the reaction: 2 Fe(III)-[cytochrome b5] + NADH = 2 Fe(II)-[cytochrome b5] + NAD+ + H+.
Identifier: GO:0090524
Parent terms: is a cytochrome-b5 reductase activity, acting on NAD(P)H
Aspect: molecular function
Evidence codes: EXP inferred from experiment; IEA electronic annotation

Genes annotated directly (3):
- PGA3 (cytochrome-b5 reductase): enables, IEA
- MCR1 (cytochrome-b5 reductase): enables, IEA
- CBR1 (cytochrome-b5 reductase): enables, EXP PMID:14930; IEA
